# DITIOCARB

Organism: Homo sapiens
Source: Harmonizome dataset DGIdb Drug Targets 2026
Set type: drug
Association: protein-drug associations by data aggregation and curation
Measurement: association by data aggregation

Genes (11):
FH, IFNA1, TSHB, GNRH1, GGT1, GSTP1, NTRK2, NOS1, CSF2, BCL2, BDNF

Link: https://dgidb.org/results?searchType=drug&searchTerms=DITIOCARB
